PMC6547541-13059 2019 1713 MOESM2 ESM.xlsx-Clo DN-Unnamed 51
Homo sapiens, Enrichr library Rummagene signatures

Study: PMC6547541
Set type: gene sets mined from supplementary tables of open-access papers
Resource: https://rummagene.com/

Labelled down (25):
U2AF2, WIZ, SHPK, ZSCAN5A, TXNRD2, TLNRD1, PRKDC, ZSCAN5B, ZBTB16, ZSCAN5DP, SETMAR, ZNF664, SHKBP1, RNPEPL1, TFE3, RAPGEF1, SYVN1, TP53INP1, ZSCAN5C, SP1, RPS2, ZNF598, SLC25A16, UBXN8, RPS6KA4
